# decreased antisense RNA level during heat stress

Organism: Schizosaccharomyces pombe
Source: PomBase single-locus phenotype annotations

A cell phenotype observed in the vegetative growth phase of the life cycle in which the amount of antisense RNA measured in a cell is lower than normal duing heat stress. Antisense RNA is transcribed from the coding, rather than the template, strand of DNA.

Genes whose perturbation gives this phenotype (3):
- lsd1 (histone demethylase SWIRM1): lsd1-deltaHMG (partial_amino_acid_deletion, Not assayed or wild type, Western blot assay) PMID:38181050
- lsd2 (histone demethylase SWIRM2): lsd2-deltaC (partial_amino_acid_deletion, Not assayed or wild type, Western blot assay) PMID:38181050
- set1 (histone H3-K4 methyltransferase Set1): set1delta (deletion, Western blot assay) PMID:38181050

Identifier: FYPO:0008211
Parent terms: is a decreased antisense RNA level
